Organism: Aspergillus nidulans FGSC A4
Source: Gene Ontology annotations
Aspect: cellular component
Evidence codes: IEA electronic annotation

Genes annotated directly: located in, IEA (5):
ANIA_05529, exo70, hymA, rho3, ssdA

Further genes annotated to more specific terms (17):
bimG, ANIA_03936, ANIA_06288, hulA, nap1, acnA, ANIA_04085, chsA, ANIA_05011, ANIA_09467, cdcA, sepA, dbp5, ANIA_01545, pbsA, ANIA_04685, ANIA_00163

GO term: cellular bud
A protuberance from a cell of an organism that reproduces by budding, which will grow larger and become a separate daughter cell after nuclear division, cytokinesis, and cell wall formation (when appropriate). The daughter cell may completely separate from the mother cell, or the mother and daughter cells may remain associated.
Identifier: GO:0005933
Parent terms: is a cellular anatomical structure
Child terms with annotated genes: cellular bud tip (9); cellular bud neck (17)
